Spermatids, Testicle
Mus musculus, singleCellBase

Subtypes: Round spermatids
Papers: Staged developmental mapping and X chromosome transcriptional dynamics during Mouse spermatogenesis | Dynamic transcriptome profiles within spermatogonial and spermatocyte populations during postnatal testis maturation revealed by single-cell sequencing
Tissue: Testicle

Markers, PMID 30890697 (1):
Tex21

Markers, PMID 30893341 (4):
- Acrv1 (acrosomal vesicle protein 1)
- Izumo1 (izumo sperm-egg fusion 1)
- Catsper4 (cation channel, sperm associated 4)
- Catsper3 (cation channel, sperm associated 3)
